Organism: Homo sapiens
Source: Gene Ontology annotations
Aspect: biological process
Evidence codes: IMP mutant phenotype; TAS traceable author statement

Genes annotated directly (1):
- DMGDH (dimethylglycine dehydrogenase): involved in, IMP PMID:10102904; TAS

Genes annotated directly: involved in, TAS (5):
- SLC22A4 (solute carrier family 22 member 4)
- SLC44A1 (solute carrier family 44 member 1)
- CHDH
- ALDH7A1 (aldehyde dehydrogenase 7 family member A1)
- SLC44A2 (solute carrier family 44 member 2 (CTL2 blood group))

GO term: choline catabolic process
The chemical reactions and pathways resulting in the breakdown of choline (2-hydroxyethyltrimethylammonium), an amino alcohol that occurs widely in living organisms as a constituent of certain types of phospholipids and in the neurotransmitter acetylcholine.
Identifier: GO:0042426
Synonyms: choline breakdown; choline catabolism; choline degradation
Parent terms: is a choline metabolic process; is a biogenic amine catabolic process
